Set: nucleotides
Species: Homo sapiens
Database: Harmonizome dataset GeneRIF Biological Term Annotations
Set type: biological term
Association: gene-biological term associations from literature-supported statements describing functions of genes
Measurement: association by literature curation

Genes (161):
ABCC11, ACVR2A, ADAMTS13, ADAR, ADCY10, ADRB2, AGO2, AK1, ALB, AMPD3, ANO1, APEX1, ATR, BCL6, BIRC3, BRCA1, BRIP1, CATSPER1, CCND3, CD247, CELF1, CFTR, CGGBP1, CLCN5, COL2A1,
CP, CPT1B, CROT, CSF3R, CYP19A1, CYP21A2, CYP24A1, CYS1, DCPS, DDX11, DRG1, DROSHA, EGF, EGFR, ELF5, ENTPD1, ETS1, F11, F12, F3, F9, FAH, FGFR2, FLT3, FOXC2,
GAS7, GBP1, GLA, GP1BB, GPR17, GTPBP3, GYPA, HBA1, HLA-B, HLA-DRB1, HNRNPC, HSD11B1, HSD17B10, HTT, IFNA2, IGF1R, IL10, INSR, ITPA, KCNH2, KIR2DL5A, KRAS, LAMA4, LDLR, LMNA,
MAD2L2, MALAT1, MAP3K8, MGMT, MIR223, MLH1, MMP14, MSH2, MSH3, MSX1, MTERF1, MYO15A, NF1, NF2, NFKB1, NME1, NR4A1, NR4A2, NT5E, NUDT1, OTOS, P2RX1, P2RX7, P2RY1, P2RY2,
P2RY6, PARN, PCBP1, PDE10A, PDE11A, PGK1, PIWIL1, PLA2G6, PML, PMS2, POLH, POLK, POLR2A, POLR2B, PPARG, PRKAG2, PRKG1, PRPS1, PTBP1, PTEN, RAD51, RAP2C, RARA, RHD, RPA1,
SAMHD1, SIAH1, SLC17A9, SLC25A23, SLC25A24, SLC25A25, SLC25A33, SLC25A36, SLC25A42, SLC26A4, SLC7A9, SMN1, SMN2, SSB, SV2A, SV2B, TAP1, TAP2, TFAP2A, TFPI2, TGM3, TLR7, TLR9, TMX2, TNIP1,
TNP1, TP53, TPMT, TSC2, TWIST1, UCP2, UCP3, XRCC1, YY1, ZC3H15, ZFP36
